Organism: Homo sapiens
Source: Enrichr library Reactome 2022
Set type: genes taking part in a curated pathway
Resource: https://reactome.org/download-data

Genes (15):
- GAB2 (GRB2 associated binding protein 2)
- LONP1 (lon peptidase 1, mitochondrial)
- NRAS (NRAS proto-oncogene, GTPase)
- HRAS (HRas proto-oncogene, GTPase)
- PIK3CA (phosphatidylinositol-4,5-bisphosphate 3-kinase catalytic subunit alpha)
- CDKN1A (cyclin dependent kinase inhibitor 1A)
- FLT3 (fms related receptor tyrosine kinase 3)
- BCL2L1 (BCL2 like 1)
- STAT5A (signal transducer and activator of transcription 5A)
- PIK3R1 (phosphoinositide-3-kinase regulatory subunit 1)
- GRB2 (growth factor receptor bound protein 2)
- NOX4 (NADPH oxidase 4)
- PTPN11 (protein tyrosine phosphatase non-receptor type 11)
- SOS1 (SOS Ras/Rac guanine nucleotide exchange factor 1)
- STAT5B (signal transducer and activator of transcription 5B)

Set: Signaling By FLT3 ITD And TKD Mutants R-HSA-9703648
